# transport vesicle

Organism: Bos taurus
Source: Gene Ontology annotations
Aspect: cellular component
Evidence codes: IBA biological aspect of ancestor; IEA electronic annotation; ISS sequence or structural similarity

Any of the vesicles of the constitutive secretory pathway, which carry cargo from the endoplasmic reticulum to the Golgi, between Golgi cisternae, from the Golgi to the ER (retrograde transport) or to destinations within or outside the cell.

Genes annotated directly (9):
- CNST (consortin, connexin sorting protein): is active in, IBA | located in, IEA
- ANKRD27 (ankyrin repeat domain 27): is active in, IBA | located in, IEA
- CHP1 (calcineurin like EF-hand protein 1): located in, ISS
- BLOC1S3 (biogenesis of lysosomal organelles complex 1 subunit 3): located in, ISS; IEA
- TMEM187 (transmembrane protein 187): is active in, IBA | located in, IEA
- RAB11A (RAB11A, member RAS oncogene family): is active in, IBA
- BGN (biglycan): located in, ISS; IEA
- KCNQ1 (potassium voltage-gated channel subfamily Q member 1): is active in, IEA
- BLOC1S6 (biogenesis of lysosomal organelles complex 1 subunit 6): is active in, IBA | located in, ISS; IEA

Genes annotated directly: located in, IEA (33):
AP1G2, APH1B, ATP6V1A, AVP, BLOC1S5, CAV2, CHGA, CPE, EXOC3L1, FGFR3, FGFR4, FGFRL1, GALNT15, GNAS, LAPTM5, LOC100138271, NRSN1, NRSN2, NTS, OVGP1, OXT, PCSK1, PCSK2, RAB3A, SCG3,
SFTA2, SPX, SSPN, TMEM168, TSSK4, VGF, WFS1, YIPF1

Further genes annotated to more specific terms (217):
GOPC, GPR151, RAC1, SEC16B, SEPTIN1, SLC17A6, RNF112, SVOP, SEPTIN5, RAB27B, SLC17A8, CLCN3, RAB11B, PTPRN, SEC31B, SLC30A8, ATP6V1B2, SYT9, ARPC2, SLC32A1, SV2A, A0AAA9TZG1, TOR1A, CDC50A, AP1S1,
ZNRF1, PPT1, TMEM163, SYT10, UNC13D, SEC23IP, GIPC1, RAB26, SAR1B, TMEM230, SORL1, TH, RAB3C, TMED10, SYT2, SYT17, SYPL1, LGI3, NDEL1, PHAF1, SYT3, ITPR1, SEC23A, PARK7, MYH10,
VMA21, SCAP, A0AAA9S9T4, AMPH, SEC23B, LRRK2, RPH3AL, SNTB2, PICK1, GOSR2, AP1M1, A0ABI0NTC0, TPRG1L, ICA1, DBH, A0AAA9T8B8, LOC101904627, LAMP5, NKD2, CLTB, TMED9, TRIM9, A0A3Q1LRT3, SYNPR, MT3,
DLG4, ATP6V1F, SEC24B, AP2M1, ROGDI, SLC30A3, ATP6V1G2, CLRN1, G3MZB6, NTF3, ATP6V1G3, ATP6AP1, ATP2B1, F6RJ01, AP1S3, AP2B1, SEMA4C, SYNGR3, KIF1B, GRIN2A, SREBF1, IGF1, SEC24A, USO1, RAB3B,
KLHL12, SYT1, OTOF, SYP, CDK16, SNCA, F1MHU6, SYN3, PTPRS, RAB11FIP5, SYTL4, CLTA, SEC24C, SEPTIN4, ATP6V1G1, SPRED2, SLC18A1, SLC9B2, SYTL5, SEC16A, NTF4, SYN2, G3MYK6, SYN1, SLC18B1,
RAB8B, RAB13, MCTP2, SV2C, ATP6V0E2, CLBA1, SLC17A5, SEC13, ITPR3, ATP6V0A1, SV2B, SLC18A2, STX17, LAMP1, PEF1, SEC24D, SPG21, SLC35D3, PRRT1, SCAMP5, SYNRG, SLC17A7, SYTL3, RAB8A, NGF,
STX1A, SYT12, STX7, CLTC, MFF, ATP6V1C1, KIRREL3, CHGB, SYNGR4, CPLX3, SLC2A4, VAMP7, AP1G1, ECE2, SEPTIN8, PAM, SYTL2, DNAJC5, MCTP1, ATP7A, AP1M2, STON1, RPH3A, GAPDH, SYNDIG1,
ATP6AP2, MME, RABAC1, VTI1B, RAB5A, CIDEB, PTPRN2, BDNF, SCGN, SYT8, PDCD6, IGF2R, SYPL2, COPS4, ITPR2, SAR1A, ATP6V0C, SLC6A17, E1B705, SYT15B, RAB6A, AP1S2, DNM1L, AP4B1, DTNBP1,
SYNGR2, SYT7, SREBF2, VAMP1, SNAPIN, TRAPPC4, TMEM184A, SLC30A5, SYT6, ATP6V1E1, DLG2, VAMP2, PICALM, SLC18A3, SEC31A, KIF1A, BORCS5

Identifier: GO:0030133
Synonyms: constitutive secretory pathway transport vesicle
Parent terms: is a cytoplasmic vesicle; part of endomembrane system
Child terms with annotated genes: trans-Golgi network transport vesicle (27); transport vesicle membrane (152); exocytic vesicle (144)
